microRNA set: GO0008168 methyltransferase activity
Species: Rattus norvegicus
Database: miEAA, miRWalk GO mature

microRNAs (1):
rno-miR-18a-5p
